TRIM15 (Homo sapiens): relations recorded in curated interaction databases

TRIM15 interacts with ACD (IntAct/BioGRID) [PMID 21044950]; ACTB (BioGRID) [PMID 25450970]; AKT1 (BioGRID) [PMID 25450970]; APOA1 (BioGRID) [PMID 34311082]; AXIN1 (IntAct/BioGRID) [PMID 26871637]; CDK6 (IntAct/BioGRID) [PMID 32296183]; CFL1 (BioGRID) [PMID 25450970]; CORO1B (BioGRID) [PMID 25450970]; CRK (BioGRID) [PMID 25450970]; CTTN (BioGRID) [PMID 25450970]; EHMT1 (IntAct/BioGRID) [PMID 20211142]; FAM151B (IntAct/BioGRID) [PMID 25416956]; FAM161A (IntAct/BioGRID) [PMID 25416956]; FAM161B (IntAct/BioGRID) [PMID 32296183]; FBLIM1 (BioGRID) [PMID 25450970]; FERMT2 (BioGRID) [PMID 25450970]; FERMT3 (BioGRID) [PMID 25450970]; GAB1 (BioGRID) [PMID 25450970]; GTF2E1 (IntAct/BioGRID) [PMID 20211142]; HNF4A (BIND) [PMID 14988562]; IRF5 (IntAct/BioGRID) [PMID 20211142]; KEAP1 (BioGRID) [PMID 25450970]; MAPK3 (BioGRID) [PMID 34497368]; MED7 (IntAct/BioGRID) [PMID 20211142]; MSN (BioGRID) [PMID 25450970].
TRIM15 interacts with MYBL2 (IntAct/BioGRID) [PMID 20211142]; NCK2 (BioGRID) [PMID 25450970]; NEXN (BioGRID) [PMID 25450970]; PFN1 (BioGRID) [PMID 25450970]; PRNP (BioGRID) [PMID 25450970]; PTK2 (BioGRID) [PMID 25450970]; PXN (BioGRID) [PMID 25015296]; RABGEF1 (IntAct/BioGRID) [PMID 25416956]; ROCK1 (BioGRID) [PMID 25450970]; SHC1 (BioGRID) [PMID 25450970]; SNW1 (IntAct/BioGRID) [PMID 20211142]; SRC (BioGRID) [PMID 25450970]; SYK (BioGRID) [PMID 25450970]; TAF9B (IntAct/BioGRID) [PMID 20211142]; TINF2 (IntAct/BioGRID) [PMID 21044950]; TRIM8 (IntAct/BioGRID) [PMID 22493164]; UBE2N (BioGRID) [PMID 34497368]; UBE2U (IntAct/BioGRID) [PMID 19549727]; VASP (BioGRID) [PMID 25450970]; VCL (BioGRID) [PMID 25450970]; VIM (BioGRID) [PMID 25450970]; YJU2 (IntAct/BioGRID) [PMID 32296183].